Organism: Mus musculus
Source: miEAA, GO Annotations indirect mature

microRNAs (1):
mmu-miR-466l-3p

microRNA set: small RNA 2'-O-methyltransferase activity (GO:0090486)
